# four-way junction DNA binding

Organism: Drosophila melanogaster
Source: Gene Ontology annotations
Aspect: molecular function
Evidence codes: IBA biological aspect of ancestor; IDA direct assay; IEA electronic annotation

Binding to a DNA segment containing four-way junctions, also known as Holliday junctions, a structure where two DNA double strands are held together by reciprocal exchange of two of the four strands, one strand each from the two original helices.

Genes annotated directly (7):
- mus201 (mutagen-sensitive 201): enables, IEA
- Xrcc2 (X-ray repair cross complementing 2): contributes to, IBA
- spn-B (spindle B): contributes to, IBA
- Top2 (Topoisomerase 2): enables, IDA PMID:10786800; IDA PMID:2176156
- Rad51D (Rad51 recombinase D): contributes to, IBA
- Gen (XPG-like endonuclease): enables, IDA PMID:28369583; IBA; IEA
- Fancm (Fanconi anemia group M helicase): enables, IBA

Identifier: GO:0000400
Synonyms: Holliday junction binding
Parent terms: is a DNA secondary structure binding
